GO0003960 nadph:quinone reductase activity
Homo sapiens, miEAA, miRWalk GO mature

microRNAs (3):
hsa-miR-26b-5p, hsa-miR-1296-5p, hsa-miR-504-5p
